phallic urethra of male
Mus musculus, Alliance of Genome Resources curated wild-type expression

The phallic urethra of male (PHUR) (syn: external urethra of male) (TS:21-TS:24) is part of the genital tubercle of male and part of the urethra of male. Comprised of epithelium and anatomically located within the genital tubercle of male. From TS:25, as the genital tubercle becomes the penis and clitoris, the phallic urethra becomes the penile or clitoral urethra in male and females respectively. The phallic urethra is anatomically located within the genital tubercle and is surrounded by the tissue of the genital tubercle, therefore only the epithelial components are necessary parts of phallic urethra.

Identifier: EMAPA:17956
Parent terms: is a phallic urethra; part of genital tubercle of male; part of urethra of male
Child terms with annotated genes: epithelium of phallic urethra of male (97)
Aspect: anatomical structure

Genes expressed here (33):
- Rtn2 (reticulon 2 (Z-band associated protein)): (TS23, RNA in situ)
- Hoxb13 (homeobox B13): (TS23, RNA in situ)
- Cebpa (CCAAT/enhancer binding protein alpha): (TS23, RNA in situ)
- Zim1 (zinc finger, imprinted 1): (TS23, RNA in situ)
- Pax9 (paired box 9): (TS23, RNA in situ)
- Gata3 (GATA binding protein 3): (TS23, RNA in situ)
- Osr1 (odd-skipped related transcription factor 1): (TS23, RNA in situ)
- Tspan12 (tetraspanin 12): (TS23, RNA in situ)
- Usf1 (upstream transcription factor 1): (TS23, RNA in situ)
- Nfib (nuclear factor I/B): (TS23, RNA in situ)
- Sqstm1 (sequestosome 1): (TS23, RNA in situ)
- Meis1 (Meis homeobox 1): (TS23, RNA in situ)
- Gata2 (GATA binding protein 2): (TS23, RNA in situ)
- Mrps17 (mitochondrial ribosomal protein S17): (TS23, RNA in situ)
- Tbx4 (T-box 4): (TS23, RNA in situ)
- Esrrg (estrogen-related receptor gamma): (TS23, RNA in situ)
- Myl9 (myosin, light polypeptide 9, regulatory): (TS23, RNA in situ)
- Peg3 (paternally expressed 3): (TS23, RNA in situ)
- Ptch1 (patched 1): (TS23, RNA in situ)
- Elf3 (E74-like factor 3): (TS23, RNA in situ)
- Nr3c1 (nuclear receptor subfamily 3, group C, member 1): (TS23, RNA in situ)
- Slc14a1 (solute carrier family 14 (urea transporter), member 1): (TS23, RNA in situ)
- Rtn4 (reticulon 4): (TS23, RNA in situ)
- Isl1 (ISL1 transcription factor, LIM/homeodomain): (TS23, RNA in situ)
- Crip2 (cysteine rich protein 2): (TS23, RNA in situ)
- Satb1 (special AT-rich sequence binding protein 1): (TS23, RNA in situ)
- Lhx4 (LIM homeobox protein 4): (TS23, RNA in situ)
- Tcf7 (transcription factor 7, T cell specific): (TS23, RNA in situ)
- Ndrg2 (N-myc downstream regulated gene 2): (TS23, RNA in situ)
- Six6 (sine oculis-related homeobox 6): (TS23, RNA in situ)
- Upk3a (uroplakin 3A): (TS23, RNA in situ)
- Pitx2 (paired-like homeodomain transcription factor 2): (TS23, RNA in situ)
- Bmp4 (bone morphogenetic protein 4): (TS23, RNA in situ)

Further genes annotated to more specific terms (75):
4933438K21Rik, Acp3, Aldh1a1, Ano9, Anxa8, Apcdd1, Ar, Atp1b1, Bnipl, C130075A20Rik, Clca1, Cldn3, Cldn6, Cldn7, Cmklr2, Col17a1, Col19a1, Cpm, Crygc, Cxcl14, Cyp3a11, Cyp3a41a, Dbndd2, Dgkk, Dlx1,
Dlx6os3, Dmd, Dsc3, Dync1i1, Efna1, Entpd3, Esr1, Fbxw2, Fgf8, Fgfr2, Foxa1, Foxa2, Gja1, Gjb2, Grid2, Gstt3, Gucy1a1, Igfbp2, Il17re, Irs4, Kcnab1, Krt14, Krt15, Krt19, Krt5,
Krt6a, Krt7, Krt8, Leat1, Lhfpl3, Macc1, Mal2, Mki67, Msx2, Pgr, Ptgfr, Ripk4, S100a6, Serpinb3b, Shh, Smoc2, Sostdc1, Sox2, Sox7, Tbc1d8, Tfap2c, Tle4, Wnt4, Wnt5a, Wnt7a
